Organism: Saccharomyces cerevisiae S288C
Source: Gene Ontology annotations
Aspect: biological process
Evidence codes: IMP mutant phenotype

Genes annotated directly (1):
- CDC28 (cyclin-dependent serine/threonine-protein kinase CDC28): involved in, IMP (has input ASE1) PMID:21558801

Further genes annotated to more specific terms (5):
CLB4 SRM1 CLB3 IPL1 CLB5

GO term: regulation of spindle assembly
Any process that modulates the rate, frequency or extent of spindle assembly. Spindle assembly is the aggregation, arrangement and bonding together of a set of components to form the spindle, the array of microtubules and associated molecules that serves to move duplicated chromosomes apart.
Identifier: GO:0090169
Synonyms: regulation of spindle formation
Parent terms: is a regulation of spindle organization; is a regulation of organelle assembly
Regulates: regulates spindle assembly
Child terms with annotated genes: regulation of mitotic spindle assembly (5)
